Curated Gene Ontology annotations of one organism
Evidence codes: ISS sequence or structural similarity

ATP hydrolysis activity (molecular function, GO:0016887)
- P53503 (Actin, macronuclear): enables, ISS
- P02583 (Actin, cytoplasmic): enables, ISS

Organism: Oxytricha fallax
